# respiratory burst involved in inflammatory response

Organism: Danio rerio
Source: ZFIN single-gene phenotypes, by affected structure or process
Aspect: biological process

A phase of elevated metabolic activity, during which oxygen consumption increases following a stimulus as part of an inflammatory response; this leads to the production, by an NADH dependent system, of hydrogen peroxide (H2O2), superoxide anions and hydroxyl radicals, resulting in an increase in their intracellular or extracellular levels.

Genes whose perturbation gives this phenotype (1):
- cftr (CF transmembrane conductance regulator): (disrupted) AB + MO1-cftr + MO2-cftr ZDB-PUB-100826-18

Identifier: GO:0002536
Parent terms: is a production of molecular mediator involved in inflammatory response; is a respiratory burst involved in defense response
